Organism: Homo sapiens
Source: miEAA, NPInter mature

microRNAs (142):
hsa-miR-520e-3p hsa-miR-32-3p hsa-miR-559 hsa-miR-340-3p hsa-miR-1283 hsa-miR-19a-3p hsa-miR-1207-3p hsa-miR-297 hsa-miR-1206 hsa-miR-147a hsa-miR-4263 hsa-miR-369-3p hsa-miR-519a-3p hsa-miR-29a-3p hsa-miR-498-5p hsa-miR-1267 hsa-miR-499a-3p hsa-miR-574-3p hsa-miR-28-3p hsa-miR-30a-3p hsa-miR-362-3p hsa-miR-3143 hsa-miR-142-3p hsa-miR-30c-1-3p hsa-miR-143-3p
hsa-miR-497-3p hsa-miR-20b-3p hsa-miR-545-3p hsa-miR-20a-3p hsa-miR-656-3p hsa-miR-548a-5p hsa-miR-644a hsa-miR-26a-2-3p hsa-miR-4302 hsa-miR-548p hsa-miR-302c-3p hsa-miR-4262 hsa-miR-302e hsa-miR-10a-3p hsa-miR-520f-3p hsa-miR-7-1-3p hsa-miR-4318 hsa-miR-335-3p hsa-miR-595 hsa-miR-3165 hsa-miR-579-3p hsa-miR-600 hsa-miR-93-3p hsa-miR-30b-3p hsa-miR-489-3p
hsa-miR-26b-3p hsa-miR-1253 hsa-miR-374b-3p hsa-miR-1244 hsa-miR-372-3p hsa-miR-4312 hsa-miR-1200 hsa-miR-302d-3p hsa-miR-302b-3p hsa-miR-548n hsa-miR-590-3p hsa-miR-296-3p hsa-miR-519b-3p hsa-miR-645 hsa-miR-146a-3p hsa-miR-605-5p hsa-miR-659-3p hsa-miR-373-3p hsa-miR-512-3p hsa-miR-378a-3p hsa-miR-30d-3p hsa-miR-548j-5p hsa-miR-1297 hsa-miR-892a hsa-miR-153-3p
hsa-miR-548h-5p hsa-miR-664a-3p hsa-miR-106a-3p hsa-miR-34c-3p hsa-miR-18b-3p hsa-miR-548x-3p hsa-miR-433-3p hsa-miR-648 hsa-miR-548c-3p hsa-miR-506-3p hsa-miR-500a-3p hsa-miR-29b-1-5p hsa-miR-569 hsa-miR-708-3p hsa-miR-548t-5p hsa-miR-132-3p hsa-miR-30e-3p hsa-miR-944 hsa-miR-7-2-3p hsa-miR-520c-3p hsa-miR-1303 hsa-miR-3171 hsa-miR-524-3p hsa-miR-15b-3p hsa-miR-4465
hsa-miR-520d-3p hsa-miR-124-3p hsa-miR-19b-1-5p hsa-miR-106b-3p hsa-miR-548b-3p hsa-miR-3152-3p hsa-miR-298 hsa-miR-18a-3p hsa-miR-548o-3p hsa-miR-576-3p hsa-miR-302a-3p hsa-miR-212-3p hsa-miR-17-3p hsa-miR-520a-3p hsa-miR-31-3p hsa-miR-502-3p hsa-miR-548d-3p hsa-miR-488-3p hsa-miR-374a-3p hsa-miR-3148 hsa-miR-382-3p hsa-miR-548i hsa-miR-500b-5p hsa-miR-548w hsa-miR-4269
hsa-miR-770-5p hsa-miR-520b-3p hsa-miR-519c-3p hsa-miR-519d-3p hsa-miR-526b-3p hsa-miR-1266-5p hsa-miR-607 hsa-miR-101-3p hsa-miR-619-3p hsa-miR-3074-3p hsa-miR-573 hsa-miR-3173-3p hsa-miR-3163 hsa-miR-1323 hsa-miR-29b-2-5p hsa-miR-1305 hsa-miR-96-3p

microRNA set: REEP3
